# melanocyte apoptotic process

Organism: Macaca mulatta
Source: Gene Ontology annotations
Aspect: biological process
Evidence codes: IEA electronic annotation

Any apoptotic process in a melanocyte, the main structural component of the epidermis.

Genes annotated directly (1):
- FAP (fibroblast activation protein alpha): involved in, IEA

Identifier: GO:1902362
Parent terms: is a apoptotic process
